SRF (part 1 of 2)
Homo sapiens, Harmonizome dataset JASPAR Predicted Transcription Factor Targets

serum response factor (c-fos serum response element-binding transcription factor). This gene encodes a ubiquitous nuclear protein that stimulates both cell proliferation and differentiation. It is a member of the MADS (MCM1, Agamous, Deficiens, and SRF) box superfamily of transcription factors. This protein binds to the serum response element (SRE) in the promoter region of target genes. This protein regulates the activity of many immediate-early genes, for example c-fos, and thereby participates in cell cycle regulation, apoptosis, cell growth, and cell differentiation. This gene is the downstream target of many pathways; for example, the mitogen-activated protein kinase pathway (MAPK) that acts through the ternary complex factors (TCFs). Two transcript variants encoding different isoforms have been found for this gene. [provided by RefSeq, May 2014] (NCBI Entrez Gene Database, 6722)

Link: http://www.ncbi.nlm.nih.gov/gene/6722
Set type: transcription factor
Association: target gene-transcription factor associations predicted using known transcription factor binding site motifs
Measurement: association by computational motif search

Genes (3397):
A1CF, AADAT, AAMDC, AARSD1, ABCA10, ABCA13, ABCA2, ABCA4, ABCB11, ABCB5, ABCB8, ABCC1, ABCC10, ABCF1, ABCF3, ABCG1, ABHD10, ABHD13, ABHD17B, ABHD18, ABLIM1, ABR, ABRA, ACADM, ACBD4,
ACBD5, ACCS, ACIN1, ACKR3, ACKR5, ACLY, ACOT1, ACOT2, ACOT4, ACOT7, ACOX3, ACP6, ACSL1, ACSM1, ACSM6, ACTA1, ACTA2, ACTB, ACTC1, ACTG1, ACTG2, ACTL8, ACTN1, ACTR10, ACTR1A,
ACTR6, ACVR1C, ACVR2B, ACVRL1, ACYP2, ADAM15, ADAMDEC1, ADAMTS12, ADAMTS9, ADAR, ADAT3, ADD3, ADGRA3, ADGRD1, ADGRF1, ADGRF4, ADGRG5, ADGRG7, ADGRL4, ADH1A, ADH1C, ADH4, ADH7, ADI1, ADIG,
ADORA2A, ADRM1, ADSS2, ADTRP, AFAP1L2, AFF1, AFG2A, AFG2B, AGA, AGBL2, AGER, AGFG2, AGK, AGO1, AGPAT1, AGR2, AGRN, AGT, AHCYL1, AHR, AICDA, AIF1L, AIG1, AIPL1, AIRE,
AK9, AKAP10, AKAP12, AKAP19, AKAP7, AKAP8L, AKR1B15, AKR1C1, AKR1C4, AKR7A3, ALAD, ALAS2, ALDH3A1, ALDH3B1, ALDH4A1, ALDH5A1, ALDH8A1, ALDH9A1, ALDOB, ALG10, ALG12, ALG1L1P, ALG8, ALKBH1, ALKBH6,
ALOX5AP, ALPK3, ALS2CL, AMBN, AMELX, AMER1, AMER3, AMHR2, AMOTL1, AMPD1, AMT, AMY2B, ANG, ANGPT2, ANGPTL6, ANKDD1A, ANKHD1, ANKHD1-EIF4EBP3, ANKRA2, ANKRD11, ANKRD22, ANKRD28, ANKRD40, ANKRD45, ANKRD46,
ANKRD55, ANKRD6, ANP32A, ANTXR1, ANXA1, ANXA7, AOAH, AOC2, AOPEP, AP1M1, AP2A1, APBA1, APIP, APOA4, APOBEC2, APOBR, APOC1, APOLD1, APOOL, APP, APTX, AQP1, AQP2, AQP4, AQR,
ARAP3, ARC, ARF5, ARFGAP2, ARG1, ARHGAP18, ARHGAP20, ARHGAP24, ARHGAP32, ARHGAP33, ARHGAP36, ARHGAP6, ARHGAP8, ARHGEF10L, ARID4A, ARID5A, ARID5B, ARL10, ARL5A, ARL6IP6, ARL8B, ARMC9, ARMCX2, ARPC1A, ARPC4,
ARPC5, ARPP21, ARR3, ARRB1, ARRB2, ART1, ART5, ARVCF, ARX, ASB2, ASB5, ASF1B, ASGR2, ASIC4, ASMT, ASNSD1, ASPA, ASPDH, ASPG, ASPM, ASPSCR1, ASRGL1, ASTN1, ASXL2, ATF3,
ATG10, ATG13, ATG16L2, ATG7, ATN1, ATOSB, ATP11B, ATP23, ATP2A2, ATP2A3, ATP2B2, ATP2C2, ATP5F1A, ATP5F1B, ATP5F1C, ATP5F1E, ATP5PF, ATP6V0A4, ATP6V0D1, ATP6V1E1, ATP6V1G2-DDX39B, ATP7B, ATRX, ATXN1, ATXN7,
ATXN7L3B, AURKA, AURKB, AVP, AVPR1A, AXDND1, AXIN2, B3GALT2, B3GNT1, B3GNT6, B4GALNT1, B9D2, BAAT, BABAM1, BABAM2, BACE2, BAG3, BAG5, BAGE, BAGE2, BAGE3, BAGE4, BAGE5, BAHD1, BAIAP2L1,
BAK1, BANK1, BBOX1, BBS7, BCAN, BCAR3, BCKDHB, BCL2A1, BCL2L14, BCL9, BCR, BEND2, BEX5, BIRC2, BIRC8, BLID, BLOC1S3, BMAL1, BMP10, BNIP3L, BOD1, BOK, BPHL, BPIFA2, BPIFB2,
BRCA1, BRD2, BRDT, BRINP2, BRIP1, BRS3, BSCL2, BTBD16, BTBD8, BTC, BTD, BUD23, C10orf105, C12orf75, C12orf76, C14orf39, C16orf78, C16orf89, C18ORF21, C18orf54, C19orf44, C1orf116, C1orf146, C1orf198, C1orf216,
C1orf53, C1orf94, C1QTNF6, C1QTNF7, C1R, C1S, C20orf96, C21orf91, C22orf46P, C2CD4D, C2CD5, C2orf78, C3orf70, C4A, C4B, C4orf17, C5, C5AR1, C5orf34, C5orf47, C6, C7orf57, C8A, C8B, C8orf44,
C8orf44-SGK3, C9, C9orf152, CA1, CA13, CA3, CA8, CABIN1, CABP1, CACFD1, CACNA1G, CACNA2D1, CACNB1, CACNB4, CACNG3, CACNG7, CACUL1, CACYBP, CADM1, CADM2, CADPS2, CAGE1, CALD1, CALHM3, CALN1,
CAMTA1, CANT1, CANX, CAP2, CAPN10, CAPN13, CAPN2, CAPN3, CAPN5, CAPRIN1, CAPSL, CAPZA3, CARS2, CASC3, CASP2, CASP3, CASQ1, CAT, CATSPERD, CATSPERT, CAVIN2, CBLIF, CBLN4, CBX1, CBX5,
CC2D2A, CC2D2B, CCDC102B, CCDC107, CCDC122, CCDC124, CCDC141, CCDC149, CCDC15, CCDC150, CCDC167, CCDC169, CCDC169-SOHLH2, CCDC172, CCDC174, CCDC181, CCDC185, CCDC39, CCDC59, CCDC71, CCDC77, CCDC82, CCDC88B, CCDC89, CCDC93,
CCER1, CCHCR1, CCKBR, CCL15, CCL18, CCL19, CCL3, CCL3L1, CCL3L3, CCNA2, CCNB3, CCNG1, CCPG1, CCRL2, CCT4, CD109, CD200R1L, CD207, CD248, CD300LD, CD37, CD44, CD46, CD47, CD69,
CD84, CD8A, CDADC1, CDC20, CDC20B, CDC25B, CDC34, CDC42EP2, CDC45, CDC50B, CDC5L, CDC6, CDC7, CDC73, CDH17, CDH20, CDH26, CDH6, CDH8, CDHR1, CDHR2, CDK15, CDK16, CDK17, CDK2,
CDK5, CDK5R2, CDKL5, CDKN1A, CDKN3, CDS2, CDX1, CDY2A, CDY2B, CEACAM4, CEACAM6, CELF2, CELF3, CEMIP2, CENPBD1P, CENPC, CENPW, CEP128, CEP350, CEP44, CEP57, CEP70, CEP89, CES4A, CES5A,
CETN2, CETN3, CFAP100, CFAP126, CFAP144, CFAP161, CFAP20DC, CFAP251, CFAP298, CFAP299, CFAP44, CFAP70, CFAP91, CFAP97, CFHR5, CFL1, CGGBP1, CGREF1, CGRRF1, CH25H, CHAC1, CHAC2, CHAT, CHCHD3, CHD3,
CHERP, CHIC2, CHID1, CHN2, CHRM5, CHRNA3, CHRNA9, CHST10, CHTOP, CHURC1, CHURC1-FNTB, CIART, CIBAR2, CIDEC, CIITA, CIMAP1B, CIMAP3, CIMIP2A, CIZ1, CKMT1A, CKMT1B, CKMT2, CLASP2, CLCNKB, CLDN12,
CLDN8, CLDND2, CLEC16A, CLEC2B, CLEC4A, CLEC4D, CLIC5, CLIP3, CLN3, CLNK, CLSPN, CLTA, CLTC, CLTRN, CLXN, CMA1, CMSS1, CMTM5, CNBP, CNGA2, CNGA3, CNGB3, CNOT1, CNOT2, CNOT3,
CNR1, CNTD1, CNTF, CNTN5, CNTNAP5, COA4, COBLL1, COG2, COL10A1, COL12A1, COL22A1, COL28A1, COL4A5, COL4A6, COL5A3, COL6A6, COL9A1, COLEC10, COMMD5, COMMD6, COMMD8, COMT, COPB1, COPRS, COPZ1,
COQ10B, COQ3, COX11, COX17, COX4I1, COX7A2, COX7C, CPED1, CPN1, CPN2, CPNE1, CPNE4, CPO, CPPED1, CPS1, CPT2, CPXCR1, CR1L, CRADD, CREB3L1, CREB5, CREG1, CREG2, CRELD2, CREM,
CRH, CRIPAK, CRIPT, CRISP3, CRISPLD1, CRY1, CRY2, CRYBA4, CRYBB1, CRYGD, CRYZL1, CS, CSF3R, CSN1S1, CSN2, CSNK1G3, CSPG4, CSPG5, CSRNP3, CST1, CST2, CST4, CSTB, CSTF2, CSTL1,
CT55, CTBP2, CTCF, CTDNEP1, CTLA4, CTNNBIP1, CTNNBL1, CTSG, CTSK, CTSV, CTSZ, CUL4A, CUL5, CXCL13, CXCR4, CXXC1, CXXC5, CYB561D1, CYB561D2, CYB5A, CYB5B, CYB5D2, CYB5R2, CYC1, CYFIP2,
CYLD, CYP19A1, CYP21A2, CYP24A1, CYP2A6, CYP2C8, CYP2C9, CYP3A43, CYP4B1, CYP4F2, CYP4F3, CYP4F8, DAB2IP, DACH2, DAP3, DAPK2, DAPL1, DAPP1, DARS2, DAW1, DBF4, DBP, DCAF12, DCAF12L2, DCAF13,
DCAF8L1, DCANP1, DCDC1, DCLK2, DCN, DCP2, DCTN1, DCTN4, DCTN6, DCTPP1, DCUN1D3, DCUN1D5, DDAH1, DDHD1, DDIAS, DDX1, DDX10, DDX11, DDX18, DDX23, DDX39B, DDX5, DDX50, DEF6, DEFB103A,
DEFB103B, DENND10, DENND1B, DEPDC7, DES, DESI2, DEXI, DGCR2, DGCR6L, DGKB, DGKG, DGKH, DGKI, DGUOK, DHCR24, DHFR2, DHRS11, DHRS2, DHRS7B, DHX40, DIAPH3, DIP2A, DIPK1A, DIPK2A, DIPK2B,
DIS3, DISP2, DIXDC1, DKC1, DLC1, DLD, DLG1, DLG2, DLG3, DLG5, DLGAP1, DLGAP2, DLL1, DLX5, DMAC2L, DMD, DMP1, DMRTC2, DMTN, DMXL2, DNA2, DNAAF6, DNAAF9, DNAH12, DNAH14,
DNAH7, DNAI2, DNAJB11, DNAJB2, DNAJB4, DNAJB5, DNAJB6, DNAJB7, DNAJC14, DNAJC19, DNAJC21, DNAJC3, DNAJC6, DNAJC7, DNAL4, DNASE1L1, DNASE1L3, DNM2, DNM3, DNPH1, DNTT, DNTTIP1, DNTTIP2, DOCK10, DOCK5,
DOK2, DOLPP1, DORIP1, DPF3, DPH6, DPP10, DPY19L2, DPY19L4, DR1, DRC3, DRC7, DRD2, DSC1, DSC3, DSE, DSG3, DSPP, DST, DSTYK, DTHD1, DTWD1, DTWD2, DTX4, DUOX2, DUOXA2,
DUSP2, DUSP3, DUSP5, DUT, DYNLRB2, DYNLT2, DYNLT2B, DYNLT3, DYNLT5, DYRK1A, E2F1, E2F3, E2F5, E2F6, E2F7, EBF2, EBP, EBPL, ECHS1, ECM2, ECT2, EDEM2, EDNRB, EEF2, EEF2K,
EFCAB7, EFEMP1, EFS, EGFL6, EGR1, EGR2, EHD3, EHMT2, EID2B, EID3, EIF1AD, EIF2A, EIF2AK3, EIF3H, EIF4A1, EIF4G3, EIF5, ELAPOR1, ELAVL3, ELAVL4, ELF2, ELK1, ELL2, ELMO1, ELOVL2,
ELP5, ELP6, EMB, EMC9, EMILIN2, EML2, EML4, EML5, ENDOU, ENOPH1, ENPP5, ENSA, EPB41L2, EPB41L4B, EPCIP, EPHA1, EPHA3, EPHB6, EPHX1, EPHX3, EPN1, EPPK1, EPS8, EPYC, ERBB4,
ERI3, ERICH6, ERMAP, ERMP1, ESF1, ESX1, ESYT1, ETFA, ETFB, ETFRF1, ETS2, ETV1, ETV5, EVA1C, EVC, EVC2, EVI5L, EXOC3L4, EXOSC2, EYA1, FAAH, FAAP20, FABP1, FABP4, FABP5,
FAHD1, FAM110B, FAM110D, FAM111A, FAM117A, FAM135A, FAM13C, FAM149A, FAM153B, FAM153CP, FAM156B, FAM163A, FAM170A, FAM178B, FAM181A, FAM185A, FAM219B, FAM221B, FAM227B, FAM228A, FAM24A, FAM24B, FAM3C, FAM43A, FAM47A,
FAM76A, FAM76B, FAM81A, FANCB, FANCD2OS, FANK1, FAR2, FARSB, FASTKD2, FAT3, FBLN5, FBN1, FBN2, FBXL2, FBXL22, FBXL8, FBXO15, FBXO16, FBXO30, FBXO38, FBXO40, FBXO44, FBXO9, FCER1G, FCF1,
FCGR1BP, FCRL2, FCRL5, FDPS, FERMT1, FEZF1, FGF1, FGF12, FGF13, FGF20, FGF6, FGFR1OP2, FGFR2, FGGY, FHIT, FHL1, FHL2, FHL5, FIG4, FIS1, FKBP14, FKBP1A, FKBP5, FKBP9, FLG,
FLG2, FLJ22184, FLJ44635, FLOT1, FLRT1, FMO2, FMO3, FMO4, FN1, FNDC3B, FNDC4, FNDC5, FNTA, FOCAD, FOS, FOSB, FOXD4L6, FOXG1, FOXN4, FOXP2, FOXS1, FPR1, FPR2, FPR3, FREM1,
FREM2, FRMD6, FRRS1, FSD2, FSTL4, FSTL5, FTMT, FURIN, FUT4, FXYD2, FXYD3, FYN, FZD2, G2E3, G3BP1, G6PC1, G6PC2, GAB2, GABARAPL2, GABBR1, GABRA1, GABRB1, GABRB3, GABRG2, GABRQ,
GALC, GALNT11, GALNT13, GALNT5, GALNTL5, GANC, GAP43, GAPT, GARIN6, GARS1, GART, GAS7, GASK1A, GATB, GATM, GBF1, GBP2, GBP5, GC, GCC2, GCFC2, GCH1, GCK, GCLC, GCNT1,
GCNT2, GCNT4, GCSH, GDA, GDE1, GEMIN7, GFM1, GFRA3, GGT1, GGT5, GGTLC1, GHRH, GIGYF1, GIMAP1, GIMAP1-GIMAP5, GIMAP7, GIN1, GINS3, GINS4, GJA5, GJB5, GLDC, GLE1, GLO1, GLRA1,
GLRB, GLRX5, GLTP, GLUL, GLYATL1, GLYATL2, GM2A, GMDS, GNA12, GNA13, GNAI1, GNAL, GNAO1, GNAS, GNAT2, GNB1L, GNG11, GNGT1, GNL1, GNRH1, GNRHR, GOLGA5, GOLGB1, GOLPH3, GOLPH3L,
GOLT1B, GON4L, GP2, GPAT4, GPATCH11, GPATCH2, GPC6, GPD1, GPD2, GPHRB, GPR108, GPR139, GPR155, GPR26, GPR37L1, GPR39, GPR65, GPR82, GPR85, GPSM1, GPT2, GPX5, GPX6, GRAMD1C, GRAMD2B,
GRAPL, GRB14, GRHL2, GRHL3, GRIK2, GRIP1, GRK6, GRPEL1, GRWD1, GSDMB, GSDME, GSG1, GSK3B, GSN, GSTA1, GSTA2, GSTA4, GSTA5, GSTK1, GSTM4, GSTO1, GSTT1, GTF2A2, GTF2B, GTF2E1,
GTF3C1, GTPBP10, GTPBP4, GTPBP6, GTSE1, GTSF1L, GUCA1B, GUCY1A1, GXYLT1, GYPC, GZMA, H1-1, H1-7, H2AC11, H2AC13, H2AC6, H2AX, H2AZ2, H2BC11, H2BC12, H2BC13, H2BC17, H2BC21, H2BC5, H2BW1,
H2BW2, H3-3A, H3-3B, H3C10, H3C4, H3C7, HABP2, HACL2, HADH, HAO1, HAS3, HBB, HBG2, HBS1L, HBZ, HCG26, HCLS1, HCP5, HDDC2, HDGFL1, HDGFL2, HDHD5, HEATR9, HECTD4, HECW2,
HEMGN, HEPHL1, HERC6, HEXA, HEXD, HFE, HID1, HIGD1A, HIKESHI, HINT2, HIPK2, HJURP, HJV, HK2, HLA-B, HLA-C, HLA-DOA, HLA-DOB, HLA-E, HLA-G, HMCN1, HMGB3, HMGB4, HMGCR, HMGCS1,
HMGN1, HMGN3, HMGXB4, HMSD, HNF4G, HNMT, HNRNPA1, HNRNPC, HNRNPH2, HNRNPH3, HNRNPL, HNRNPU, HNRNPUL1, HNRNPUL2, HOMER1, HOMEZ, HOOK1, HORMAD1, HOXA11, HOXA5, HOXB13, HOXB5, HOXB9, HOXC5, HOXD13,
HPD, HPGDS, HPS3, HS3ST4, HSCB, HSD17B12, HSD17B7, HSD3B1, HSD3B2, HSF2, HSP90B1, HSPA13, HSPA1A, HSPA5, HSPA8, HSPB2, HSPB6, HTATSF1, HTR1E, HTR3C, HYI, HYKK, HYPK, IBTK, ICA1L,
ICAM5, ICMT, ID3, IER5, IER5L, IFI6, IFIT1, IFNA10, IFNA2, IFNA4, IFNA5, IFNA7, IFNA8, IFNL2, IFRD1, IFT70A, IFT74, IFT81, IGF2, IGFL3, IGFN1, IGIP, IGSF21, IGSF22, IGSF9,
IKBKB, IL10RA, IL16, IL17B, IL17F, IL17RC, IL18, IL18RAP, IL1RAPL2, IL20RB, IL21R, IL23A, IL32, IL33R, IL34, IL38, IL4I1, IL5RA, IL7, IL7R, IL9, ILF2, ILK, ILRUN, IMPA1,
ING3, ING4, INKA2, INO80E, INPP5J, INSL3, INSYN2B, INTS9, IPCEF1, IPO11, IPO5, IPPK, IQCB1, IRAG1, IRF5, IRF6, IRX2-DT, ISM2, ISOC2, ISX, ITFG1, ITGA4, ITGB1, ITGB1BP2, ITGB3BP,
ITGBL1, ITIH6, ITM2C, ITPKB, ITPRID1, ITPRIPL1, ITSN1, JADE3, JAKMIP1, JAML, JPH3, JRK, JUNB, JUP, KANK4, KANSL3, KAT2B, KAT5, KAT6B, KAT8, KATNAL2, KATNB1, KAZN, KBTBD11, KBTBD3,
KBTBD8, KCNA1, KCNA10, KCNA2, KCNAB1, KCND1, KCNE1, KCNH2, KCNH5, KCNJ11, KCNJ15, KCNK15, KCNK16, KCNK2, KCNK3, KCNMB3, KCNMB4, KCNN2, KCNS1, KCNV2, KCTD14, KCTD16, KCTD4, KCTD9, KDF1,
KDM3B, KDM4B, KDM4C, KDM4E, KDM8, KEL, KERA, KHDRBS2, KHSRP, KIAA1191, KIAA1549L, KIF16B, KIF24, KIF5C, KIF7, KIFC3, KIN, KIR2DS3, KIR2DS5, KLC4, KLF7, KLF8, KLF9, KLHDC1, KLHDC10,
KLHDC4, KLHDC8B, KLHDC9, KLHL14, KLHL25, KLHL26, KLHL29, KLHL3, KLHL4, KLHL40, KLHL42, KLK11, KLK12, KLK13, KLK2, KLKB1, KLRC2, KLRC3, KLRD1, KNG1, KNSTRN, KPNB1, KPRP, KRT10, KRT17,
KRT2, KRT20, KRT25, KRT28, KRT33B, KRT35, KRT37, KRT38, KRT77, KRT79, KRT81, KRT83, KRT86, KRTAP1-3, KRTAP1-5, KRTAP10-3, KRTAP12-1, KRTAP13-1, KRTAP13-2, KRTAP19-8, KRTAP2-4, KRTAP3-2, KRTAP4-11, KRTAP4-8, KRTAP5-5,
KRTCAP3, KRTDAP, KYAT1, KYNU, LAMB4, LANCL1, LAPTM4A, LARP4, LARP7, LAS1L, LAX1, LBH, LBP, LCA5, LCE1D, LCE6A, LCN12, LCOR, LDAH, LDB2, LDB3, LDHAL6B, LDHB, LEAP2, LECT2,
LEF1, LEFTY1, LELP1, LENEP, LEPR, LGALS12, LGALS14, LGALS3BP, LGALS7, LGI1, LGI3, LGMN, LGR4, LGR6, LGSN, LHCGR, LIG4, LILRB3, LIMA1, LIMS1, LIN52, LIN54, LIN7A, LINC00685, LINC02872,
LIPA, LIPE, LIPT1, LLGL1, LMAN1L, LMAN2L, LMNB2, LMNTD1, LMO2, LMO7, LNP1, LOC100129636, LOC401242, LONRF2, LORICRIN, LOX, LOXHD1, LPAR6, LPCAT1, LPP, LRATD1, LRATD2, LRCH4, LRIT2, LRP11,
LRP2, LRP2BP, LRP6, LRPAP1, LRPPRC, LRRC17, LRRC2, LRRC36, LRRC37A, LRRC37A2, LRRC37B, LRRC38, LRRC45, LRRC49, LRRC4C, LRRC59, LRRC70, LRRC71, LRRC75A, LRRC8B, LRRC8D, LRRN4, LRTM1, LSM10, LSM11,
LSM2, LTA, LTBP1, LTBP2, LTK, LTO1, LTV1, LUM, LURAP1, LUZP1, LYG2, LYN, LYPD3, LYPD4, LYPLA1, LYPLAL1, LYRM1, LYSMD3, LYZ, LYZL6, MAB21L1, MAB21L3, MACO1, MACROD2, MACROH2A1,
MAFF, MAFIP, MAGEA10, MAGEA2B, MAGEB16, MAGEB18, MAGEB2, MAGEB4, MAGEC1, MAGEC2, MAGEE1, MAGEL2, MAGIX, MAGOHB, MAMDC2, MAML2, MAN1A1, MAP1B, MAP2, MAP2K4, MAP2K6, MAP3K11, MAP3K3, MAP3K7CL, MAP7,
MAP7D3, MAPK3, MAPK7, MAPK8, MAPRE2, MARCKS, MARVELD1, MARVELD3, MATK, MATN3, MATN4, MATR3, MBNL3, MBTPS1, MC2R, MC5R, MCAM, MCCC2, MCF2L, MCFD2, MCHR2, MCM4, MCM7, MCM8, MCM9,
MCUB, MDC1, MDM4, MEAF6, MECOM, MED1, MED11, MED20, MED6, MEF2A, MEGF10, MEGF9, MEP1A, MEPE, MESP1, METTL13, METTL16, MFAP3L, MFHAS1, MFSD6L, MGAT4A, MGAT5B, MGMT, MIA, MICU3,
MID1, MID2, MIDEAS, MIER1, MIER2, MIER3, MIGA1, MILR1, MINDY2, MINPP1, MIOX, MIR3648-1, MIR3687-1, MIS12, MIS18A, MIS18BP1, MKLN1, MKNK1, MLANA, MLF2, MLH1, MLIP, MLPH, MLXIPL, MMAB
